GO term: positive regulation of excitatory postsynaptic potential
Species: Homo sapiens
Database: Gene Ontology annotations
Description: Any process that enhances the establishment or increases the extent of the excitatory postsynaptic potential (EPSP) which is a temporary increase in postsynaptic potential due to the flow of positively charged ions into the postsynaptic cell. The flow of ions that causes an EPSP is an excitatory postsynaptic current (EPSC) and makes it easier for the neuron to fire an action potential.
Identifier: GO:2000463
Synonyms: positive regulation of excitatory post-synaptic membrane potential
Parent terms: is a positive regulation of signal transduction; is a modulation of excitatory postsynaptic potential
Regulates: positively regulates excitatory postsynaptic potential
Child terms with annotated genes: positive regulation of mini excitatory postsynaptic potential (1)
Aspect: biological process
Evidence codes: IDA direct assay; IEA electronic annotation; IGI genetic interaction; ISS sequence or structural similarity; NAS non-traceable author statement

Genes annotated directly (18):
- APP (amyloid beta precursor protein): involved in, IGI with ComplexPortal:CPX-1134, UniProtKB:P49582 (occurs in hippocampal formation) PMID:19118188
- CHRNA7 (cholinergic receptor nicotinic alpha 7 subunit): involved in, ISS (occurs in hippocampal formation; part of response to amyloid-beta); IEA
- CUX2 (cut like homeobox 2): involved in, ISS (occurs in cortical layer II; occurs in cortical layer III); IEA
- GRIN1 (glutamate ionotropic receptor NMDA type subunit 1): involved in, NAS PMID:15003177; NAS PMID:36959261; ISS
- GRIN2B (glutamate ionotropic receptor NMDA type subunit 2B): involved in, NAS PMID:15003177; ISS
- GRIN2C (glutamate ionotropic receptor NMDA type subunit 2C): involved in, NAS PMID:15003177
- GRIN2D (glutamate ionotropic receptor NMDA type subunit 2D): involved in, NAS PMID:36959261; IEA
- NLGN1 (neuroligin 1): involved in, IGI with UniProtKB:Q99K10 (occurs in hippocampal pyramidal neuron) PMID:23143522; ISS
- NLGN2 (neuroligin 2): involved in, ISS; IEA
- NLGN3 (neuroligin 3): involved in, ISS (occurs in pyramidal neuron; occurs in hippocampal neuron)
- NRXN1 (neurexin 1): involved in, ISS; ISS PMID:19822762
- RELN (reelin): involved in, ISS; IEA
- RIMS1 (regulating synaptic membrane exocytosis 1): involved in, ISS (occurs in hippocampal neuron)
- RIMS2 (regulating synaptic membrane exocytosis 2): involved in, ISS (occurs in hippocampal neuron)
- SHANK1 (SH3 and multiple ankyrin repeat domains 1): involved in, ISS; IEA
- SHANK3 (SH3 and multiple ankyrin repeat domains 3): involved in, ISS; ISS (occurs in hippocampal neuron) PMID:21795692
- STX1B (syntaxin 1B): involved in, ISS (occurs in hippocampal neuron; occurs in excitatory synapse); IEA
- WNT7A (Wnt family member 7A): involved in, IDA (occurs in hippocampal neuron) PMID:21670302; IEA

Genes annotated directly: involved in, IEA (8):
BAIAP2 DVL1 GRIA1 PRKAR1B RGS4 SSH1 STX1A TBC1D24

Genes annotated directly: involved in, ISS (5):
PRKCZ, DLG4, PTK2B, GRIN2A, PTEN

Complexes and other annotated entities (5):
- NMDA receptor complex, GluN1-GluN2D: involved in, NAS PMID:36959261
- NMDA receptor complex, GluN1-GluN2A-GluN2B: involved in, ISS
- NMDA receptor complex, GluN1-GluN2B: involved in, NAS PMID:15003177
- NMDA receptor complex, GluN1-GluN2C: involved in, NAS PMID:15003177
- Amyloid-beta protein 42 oligomeric complex: involved in, IGI with APP, UniProtKB:P49582 (occurs in hippocampal formation) PMID:19118188

Further genes annotated to more specific terms (1):
- ADRB2 (adrenoceptor beta 2)
